Transcription factor: ZNF341 (zinc finger protein 341)
Species: Homo sapiens
Database: ChEA3 tissue library, breast
Content: genes co-expressed with the factor in samples of this tissue

Co-expressed genes (300):
KIR2DP1, KRT42P, POM121L1P, DIPK1C, ZNF169, ZRSR2, ANKRD62, PDE4C, OTUD7A, CNGA4, TRBV4-2, RP11-231P20.6, RP11-24M17.5, PPIAP10, FAM166AP2, FERRY3, CCDC42, PLA2G2C, PRDX3P2, STK31, ALK, DRD5, CELP, IL23R, RP11-390M11.1,
FAM90A13, DNAH7, AVP, FAM166AP9, SMARCE1P2, OR51C4P, SERPINA13P, RPL35P9, HINFP, PSAPL1, FSCN2, FLACC1, FAM231C, POU5F1B, TBC1D3P2, MAGEB3, DRD5P1, RP4-659I19.1, RP11-615J4.4, RABAC1, TGFBR3L, AQP7P3, DPP3P1, CCND2P1, HMHB1,
RP11-72M10.5, CPA1, RP11-63P12.2, ECEL1P1, MAGEA7P, TUBBP8, CSH1, RP11-272J7.6, CSH2, RP11-745K9.2, OR51A9P, RP3-431A14.4, CTB-60E11.12, OR51A6P, IGKV1OR2-3, RP4-775D17.1, HMGA1P7, OR2T1, NANOS2, RP11-145A3.4, BPIFC, CTD-3051L14.13, ZYG11AP1, AC006499.5, RP11-726G23.11,
IGHV3-57, SNAI1P1, MTCO2P31, RP11-586K12.5, AC006499.4, APOL5, OR4F21, GAPDHP49, RP11-14J7.7, CH17-53B9.4, RP11-485B17.9, RP3-358H7.1, KRT18P29, CRYGC, PSG8, TMEFF2, PGBDF, KRT18P15, TRAV22, AC018880.1, RP11-282M16.1, CASP16P, SKOR1, RP11-944L7.6, UNC119,
AC092570.3, CTD-2183H9.7, MCCD1P1, ELK2BP, ARF4P3, IFIT1P1, RP11-192I24.1, AC006509.4, CDX1, RANP7, CTD-2224J9.7, KRT84, RP11-454P7.3, AANAT, TAF1L, RP11-1315F8.2, RP11-537I16.2, KCNK17, HAUS1P3, RP11-460B17.1, CT47A1, RP11-374I15.1, VN1R7P, WFDC5, BTF3L4P1,
CTD-2299I21.1, ZNF534, OR4K4P, PRR23D1, RP11-598D12.4, IL15RA, RP11-690I21.1, AC009948.7, ATP8B3, PRR23D2, SLCO1A2, RP11-195F19.5, AC007016.3, FCHO1, RP11-364B14.3, WDR95P, RP11-216N14.10, C10orf71, PHKG2, ODAD1, TBC1D17, TVP23BP1, RP11-326I11.1, CLDN24, AKNAD1,
BRS3, DUX4L18, CDH12, CCDC12, SIDT1, RP3-468B3.4, OR6J1, RP11-244E17.1, ELK2AP, ST13P6, CLUHP4, DEF8, RP11-549A6.1, IGLV3-29, SERPINA9, RP11-1006G14.5, BTF3L4P4, CCDC163, RGS12, CYP2C61P, RP11-323K10.1, AQP7P4, OR52J2P, GOSR1, DYNLL1P4,
RASGRP3, MEF2AP1, PLK5, CRP, SLC2A6, AP000347.2, OR10G7, RPL14P5, RP11-382D8.5, DMWD, AC013467.1, TERF1P3, CCDC32, MMP21, CTC-281F24.3, RP3-391O22.3, AC019178.2, MRTFA, KRTAP5-2, AC004066.2, SETP21, LDLRAD2, DHH, MYT1L, THAP2,
RP11-157E21.2, RNF19BPX, RAB1C, CAMKMT, GPR32P1, C17orf75, CTC-559E9.9, CFAP54, AC009303.3, CBFA2T2, RP11-244F12.1, LRMDA, RP11-395C3.1, RP11-864N7.1, AC009477.7, CYP4F3, CCDC120, CTD-3088G3.8, PPM1M, AIPL1, IPMKP1, CLXN, RP11-529I21.2, WASH2P, ZDHHC24,
BCAN, OR5P4P, GNPATP, CD2, VSIG1, POM121L8P, OR52W1, OR4A8, TAS1R1, PSTPIP1, OR9H1, CHRD, CACTIN, CCDC27, RP1-228P16.1, TRIM53BP, CLCNKA, TMEM143, TRIM49D2, SLC12A9, RP11-290L1.4, CLK3, AC011742.3, POLR3KP1, FAM86DP,
GML, STARD8, PUDPP2, RP11-812I20.2, GNLY, OSM, AC019084.7, CLNK, FBXO42, LAMB4, RORA, RBPMS2P1, PRR5, HEMK1, NHLH2, OR7E33P, TRA2A, COL23A1, RP11-802O23.4, SKIC2, RAD51D, GOLGA8T, OXT, RP11-266L9.3, CTC-463N11.1,
RP11-402G3.5, RP11-950K24.2, RP11-1223D19.5, RP11-567M21.3, FNDC7, OR5K1, HNRNPA1P43, TOR2A, RPSAP36, U66059.29, RP13-565O16.2, SPACA6, RILPL1, RP11-421N10.1, DYDC1, SLC12A6, OPALIN, KRT8P41, MOGAT3, TMPRSS12, RHO, ZNF665, RPL23AP87, IFNA1, C2orf92
